# positive regulation of type 2 mitophagy

Organism: Drosophila melanogaster
Source: Gene Ontology annotations
Aspect: biological process
Evidence codes: IGI genetic interaction

Any process that activates or increases the frequency, rate or extent of type 2 mitophagy.

Genes annotated directly (1):
- CanA1 (Calcineurin A1): involved in, IGI with Pink1 PMID:38238520

Identifier: GO:1905091
Synonyms: positive regulation of Park2-mediated stimulation of mitophagy in response to mitochondrial depolarization; positive regulation of parkin-mediated stimulation of mitophagy in response to mitochondrial depolarization; positive regulation of PRKN-mediated stimulation of mitophagy in response to mitochondrial depolarization
Parent terms: is a positive regulation of mitophagy; is a regulation of type 2 mitophagy
Regulates: positively regulates type 2 mitophagy
